Organism: Homo sapiens
Source: ChEA3 tissue library, heart
Content: genes co-expressed with the factor in samples of this tissue

Co-expressed genes (300):
SAC3D1, KLF16, CTDP1, CD2BP2, SNAPC2, PRELID1, RNF113A, SPOUT1, GNL1, ZMYND19, PIAS4, PHF23, RCE1, ACD, C1orf35, PSMB5, APRT, LAGE3, NELFE, TRAF7, STX5, ZNF579, RPUSD1, LSM4, NHP2,
MIER2, LMAN2, AGAP3, DCUN1D5, NAA10, SURF2, DDX27, CUTA, CORO1B, DDX54, MEA1, COMMD5, KPTN, ARPC4, GET4, LSM2, YKT6, B4GALT3, GPAT4, BRK1, MAP2K2, CCDC137, CHMP1A, YDJC, RPL35,
PPP1R14B, TADA3, NOC2L, SLC75A1, WDR5, BRMS1, XKR8, RAB24, FAM32A, BOD1, POLR1D, CSNK2B, BYSL, NXT1, ZNF598, DRG2, PHRF1, CNPY3, PHF13, PTDSS2, PGLS, LRRC42, DCTPP1, SART1, AKAP17A,
RNF7, RPL29, GAR1, DPM2, FUOM, TRABD, ATG4B, NFKBIL1, MAPK7, RAB13, OTUD5, RBM15B, APEH, JAGN1, TXNL4A, EIF3I, R3HDM4, BTF3, VAV2, SLC39A1, MTG1, GEMIN7, PRPF6, RETREG2, RFNG,
CNP, STK16, PFDN2, HDGF, MAP2K7, EDC3, WDR46, PSMA5, PIP4P1, WDR45B, TRAF2, EIF3G, INTS15, DDX49, RPL26L1, TMEM9, PSMA7, PSMD3, FKBP8, ABCF1, MED26, GPX1, MARK4, SUPT5H, PRPF19,
GTPBP3, SLC35H1, EIF4EBP1, PPP1R37, GNB2, ECE2, TIGD5, EIF3F, SF3B2, NELFB, CCT4, LYPLA2, CMTM3, AP2A2, PPP4C, PGAP6, VARS1, IFI27L1, DNAL4, SAMD1, B4GALT2, PDCD2, GMPPB, PES1, YIF1B,
NADK, COASY, TPD52L2, POLDIP3, EIF5A, SMPD2, ZNF581, SIRT7, ZNF408, ERP29, APEX2, WRAP73, BACC1, DRAP1, MRPS34, YIPF2, RNF216P1, SEC61B, NCLN, TIMM29, SNRPB, VPS33B, BFAR, ENTREP3, ARF3,
B3GALT6, NT5C3B, TRPC4AP, ARFIP2, B3GAT3, TBCB, VARS2, SCAF1, SUMO1, RNF187, REXO1, PPP2R5D, PPP1CA, NUDC, MRPL14, SSR2, MVB12A, DBN1, ITPA, MRPL49, SF3A3, FBXW9, CANT1, RTCB, TRIP6,
KHSRP, ARL16, ARPC3, DHX16, TIMM13, RBM42, FAM50A, SMG9, DDOST, DNPH1, KDELR1, RABAC1, ATXN7L3, ZDHHC8, DHX34, SURF6, CCAR2, BOP1, EI24, TTLL12, PTMS, TPRA1, AGTRAP, C8orf58, RER1,
TRMT61A, MAP1S, PPCDC, SLC66A1, FDX2, EGLN2, SNX12, SCAMP2, TUBGCP2, CDC34, RHBDD3, AP4M1, MED22, CD320, GTF2H4, SPATA2L, TBCC, RPUSD2, TWNK, SLC12A9, GIPC1, SSU72, TBL3, LCMT1, TMEM208,
LRRC41, CFDP1, TMEM150A, STRN4, HNRNPF, PNKP, TRIM65, BCAR1, NR2C2AP, GMPR2, GFUS, CDK5, RPS17, PSENEN, GNAI2, DEAF1, AAGAB, NUDT5, VAT1, RNF8, DNAJC8, FTSJ1, C11orf98, AKR7A2, CFL1,
MRPL43, TRIAP1, TRMT2A, SLC26A11, GRB2, COA4, SKIC2, ALDH16A1, EHD1, ATAD3A, DDA1, SPATC1L, INF2, FKBPL, ATF4, CSNK1D, ELP6, PEF1, EIF4H, ABT1, CLPP, PSMB4, ZFYVE19, GPR137, POLR2C

Transcription factor: REXO4 (RNA exonuclease 4)
